Organism: Caenorhabditis elegans
Source: WormEnrichr library Phenotypes WormBase 2018
Set type: genes associated with a phenotype

Genes (18):
K01A6.18, slo-1, gcy-28, casy-1, tax-6, daf-11, daf-2, olrn-1, Y105E8A.49, Y105E8A.47, bbs-1, osm-12, glr-1, let-60, magi-1, mpk-1, asic-1, bbs-8

Set: associative learning variant WBPhenotype:0001780
